# gametocyte (part 2 of 2)

Organism: Homo sapiens
Source: Harmonizome dataset TISSUES Text-mining Tissue Protein Expression Evidence Scores
Set type: tissue
Association: protein-tissue associations from automated text-mining of biomedical literature
Measurement: association by text-mining

A cell from which gametes develop by meiotic division, especially a spermatocyte or an oocyte. (BRENDA Tissue and Enzyme Source Ontology, BTO_0000996)

Genes, continued:
CTRL, EGFL6, SERPINB1, RMDN3, TXLNGY, MYF6, NLRP2, ASXL1, SFTPC, HMBS, CES1, KRT15, CD302, NPPC, SLC14A1, POLD1, IGLL1, NRF1, SLC23A1, DUX4L6, LEMD3, NHERF1, CCDC39, OAZ1, SSTR5,
GDPD4, UBTF, MMUT, PAX2, PTH1R, PAEP, VCX3A, MAGEA1, SMARCA2, ITGAV, CD81, HIVEP1, EFTUD2, THPO, TRAF3, OXCT2, SHCBP1L, AKAP8, DYNC1LI2, KISS1R, PPARG, CDK2AP2, AKR1B1, MGST1, ZMIZ1,
DUX4L8, GMCL1, DISP1, CDK13, ECSIT, ATP1A2, RO60, PPP2R5D, CHRM2, NPAS4, IPO7, XPOT, ATG5, NR5A1, RXRB, NOX4, GRIN1, CCND1, LIPE, CGNL1, GTPBP2, SUMO3, RGS7, PPP1R7, TSNAX,
WIF1, MSH2, LYZ, HELLS, SPAG8, SLC41A2, SLC41A1, GBX1, PRKCI, FTHL17, RAD54B, TPP2, GTPBP1, BIRC5, DROSHA, KCNK2, KHDC3L, MTM1, TUBA4A, CYCS, SETDB1, EXO1, CDX4, ASPN, KCNMB3,
BASP1, ZFX, RPS6KA3, TTC29, ASIC3, UTP3, PHF21A, SLC1A7, RPS10, HOXD1, MYH2, RAPGEF5, PRDX6, PLAGL1, TRH, USP3, SERPINI1, PEG10, UBE2Q1, MMP14, PKD2L2, TCF3, F11R, LRP8, NR3C1,
RASD1, PLXNA3, ACP4, ATG4C, MAPK14, SLC6A7, TAF8, RYR1, SPTA1, RPS15A, ZDHHC3, SLC6A20, SLC25A24, RHO, SLC8A1, BAGE2, SPAG11B, IPO13, RAB4A, GRM4, HBZ, AKAP13, ECEL1, FGF7, CSTF3,
KDM1B, SCARA5, ERAS, MED7, KLHDC3, PRDM6, IRX3, SPAG11A, ASCL1, CDK20, TREH, RBM5, PPP1R11, GPR19, COPG2, TPT1, PDPK1, SLC13A4, ARHGAP20, IRX6, CFI, H1-3, GLCCI1, LMX1A, MSI2,
TSSK4, YIPF4, UBL4B, CMTM2, NGDN, CACNA1H, MTOR, ZFP37, CDKN1B, NDFIP2, IRF6, MAD2L2, PRLR, PRPS1L1, DMRTA2, NLRP8, DIAPH2, TIMP1, NCAM1, TNF, DGCR8, DDX50, XBP1, NIF3L1, LEPR,
GPR149, FANCD2, CA4, BFSP1, PELO, RING1, EED, VWF, LMNA, HOXD12, PHF19, RYR2, ASGR2, KPNA6, LAMA5, ABCB1, PRNT, COPS5, F2R, ADAM32, HIF1A, PHLDB1, RAD51D, RAB3A, MCAT,
NXF3, CDC27, SEPTIN12, KISS1, SMAD7, RNF141, MYH11, RBMXL1, COCH, LHX2, TRO, JPH1, ASGR1, TARP, KIF3A, SRSF3, TLE5, CLTRN, TGIF2LX, POLR3D, SNRNP200, NBPF3, RAD50, SHPK, SERPINB11,
KCNK4, PRM3, SDF4, CHN1, ACSL3, DCXR, CKS2, CDSN, ALKBH5, KLC2, RAB33A, CAMK2G, NKD1, PDE4A, PALM2AKAP2, CNDP2, DIO1, ISM1, BRD3, TSR1, PSMB3, GRIN3A, KRAS, TESK2, SLC2A3,
CHST7, CPAP, DNAJB13, SLC30A5, LINS1, NME6, DSP, MECP2, DIABLO, HMGA1, ELAVL1, PTPRD, MBP, NEK7, SLC10A2, EHD1, C1GALT1, NOX5, TRIM15, PTPN12, KIF22, MSN, TRIM10, CHRFAM7A, CPEB4,
UBL4A, DCAF7, CELSR3, ARPP19, ONECUT1, CNIH1, HLA-G, SOX6, GJD2, BRS3, MBD6, SPDL1, PSAT1, SLC7A11, STIM1, SMAD9, FOXP2, TRPV4, POLI, IFNGR1, TRIM69, TAB1, RBMX2, SLC13A1, ACTG2,
LUZP6, LCLAT1, NPM1, ERAP1, TRPM8, CSTF2, DPY19L3, POLG, RAB39B, ELAVL4, IL31RA, CNGB1, LRP5, CSF3R, BIVM, PDX1, CD52, SLC28A3, CAB39, LANCL1, AGO3, SLCO1A2, KDM3B, MLKL, POMC,
KATNAL1, DNAJC5, GNPDA1, SLC7A10, PKD1, TBX20, PPRC1, GJD3, PSMD14, TAGLN, BNC2, RXFP1, RAB8A, MEG3, CETN3, SCNN1D, TAC1, NEFL, MAST4, TRIAP1, ACOT7, SNAP29, TTLL10, NEK3, NMD3,
EZH2, PRPS2, KDM5A, IL1B, AQP12A, OSBP2, RBMX, KRT13, SNRPC, DYNLT3, EPOR, ZNF76, KIF23, BMF, EGR4, SIX1, AXIN1, MAP4, ACTA2, DPEP3, STRBP, GLI2, CDYL, PTGES, GRB7,
TGM2, SDCCAG8, HSBP1, KCNA7, CACNA1A, CDKN1C, TEAD3, IGFBP1, CLDN6, BCL2L11, KSR1, HOXA4, SLC4A7, PRKDC, AFF1, PISD, CDY2A, DEGS2, LMNB1, PKM, CPLX1, ELOVL2, DNAL4, RNASE6, MBTD1,
IFNB1, SLC17A1, PAPPA, PIK3R1, KIFBP, GRB10, EXOSC8, MINK1, SLC16A1, STOM, SIRT1, CELA3A, VPS54, RBFOX3, UTY, ESAM, SDC3, GRIA2, VIP, NPS, SLC15A4, GAS1, INPP5B, MELK, COPS2,
SPIRE1, ENTPD2, OR5AC2, IGFBP2, NKX2-1, YWHAH, PPIA, ECI1, KDM6B, AP1M2, ZNF112, USP8, FANCM, ZFP36, NEFM, FSCN1, HOXB5, CABS1, GNA15, POLE, TAC3, DYNLL1, GRIA3, SLC6A14, CASP2,
KHDRBS3, PRPS1, GSPT1, PTBP1, AP2M1, SCN1A, SLC5A3, TSSK1B, PYCR1, ZIC5, GNA11, PTGER2, LCN8, TSSK3, ENSA, RGS8, SLC19A1, WBP2, KMT2A, CTSS, DIO3, CACNA2D2, MRPL51, ATP5F1A, HNF1A,
HEXD, YIPF2, TPI1, NSUN5, CDH18, DDX20, NKX1-1, PAFAH1B1, RARG, SLC4A10, OR1J2, TBX6, ATE1, POLG2, F8, TACC3, RPS6KB1, MRS2, DPP6, SNURF, CLEC11A, SDCBP, CBX2, LYVE1, ORC6,
PROX1, SARS1, SLC5A2, CHRM1, CDH12, ELF5, GOLPH3, RACK1, PDLIM7, NAP1L4, RASA1, BLTP1, CREBBP, FLT3, SHISA9, ARRB2, TRPC6, PPP1R2, DUSP9, RAB8B, GTF2B, CABCOCO1, UBE2N, UBE3A, PRSS1,
MAPT, MDH1, HES6, WNK2, SLC7A1, HYDIN, KIF20A, TOX, MMGT1, MYC, BICD2, SLC6A9, EEA1, TRIM66, BRCA2, PRSS45P, BCL9L, CTSK, CENPS, SLCO2A1, CCNO, CCDC62, PSMB9, ITGB5, NDUFA5,
ELP1, BMP1, CENPF, ITGA2B, EMILIN2, RGS3, GSR, NEUROD1, STX8, LMNB2, RNF151, ZNF22, POLR2A, MGAT4C, HPGD, MEA1, POU4F3, MAPK1IP1L, METRN, NTS, WHAMM, GATA1, KDM5D, FRAT2, EHD2,
SLC39A13, PIK3CG, APOB, MORN2, SPESP1, MIR186, ACSM3, PSMA8, BMPR1A, HOXC9, AVP, OGT, XPA, SLC9C1, RBM14, PTGDS, ADO, GABBR1, ZNF33B, FXYD2, DMAP1, DOK4, DPP10, MRPS2, CNGA2,
STOML1, STMN2, HNRNPA1, GAGE12I, PHLDA1, RAP2A, UHRF1, SLC34A3, CA14, SLC5A12, GHRH, HLA-F, HCG4P11, KRT6B, PFKM, KLF2, BAG1, CDYL2, MYBPH, KCNK12, TRA2B, RGS16, TTBK2, RPS25, PANX2,
SHC1, POLRMT, FSCB, FMO5, ME3, NEO1, FBXO17, IVL, ATP10D, OPA1, HPX, ERVW-1, NNAT, SLC29A4, SMAD3, PPP3R2, JAM3, MPZL2, NCDN, EXD2, STS, TPTE, FZD2, SMARCD3, UNG,
FOXF1, PRPF8, KDM4B, CNMD, PES1, RSU1, ALKBH1, FEV, GNL2, CABLES1, SSX1, RAC2, IFITM2, VEZT, MARCHF10, FMO4, PABPN1L, TSHR, HSPB8, ILF3, KCNH3, OTUB1, PTMS, CST8, GPR45,
GEN1, GSTM5, GRP, FXYD4, PGAM4, COL18A1, TTN, CDK5, GLIPR1L2, TBCE, SIAH2, HTR3B, GRIN3B, SIX3, SULT2A1, ATP12A, MMEL1, MSMO1, FMO2, KHDRBS2, MAGEB2, TNFRSF10A, PAQR8, SUGP1, ATP4A,
NR2C2, NDC1, MMP11, SERPINA4, TRPA1, RPS7, HBE1, SLC8A2, MAD2L1BP, EBF1, RNF139, MPL, GFER, NRDC, HVCN1, CDV3, ALDOA, APAF1, PKN2, SIX2, RSPO2, CR1, HSD17B8, CCNH, DLX6,
SPATA20, SEPHS1, PDE4D, PALLD, POP5, HLA-C, FGFR4, ILF2, EMC10, PTPN13, VWC2, GPR83, TCF7L1, ENO1, FSIP1, PCBP1, SEH1L, CFLAR, ANOS1, RPS6KA1, MDH2, KDM3A, PDC, AVPR1A, SLC2A13,
PLEK, PIAS1, POC1A, UBQLN1, OGG1, USP49, TBCEL, BARD1, PRDX4, RARS1, ST8SIA2, SLC30A9, STYX, SLC7A14, RGS22, TPGS1, RGS18, SRPK1, ATR, PARD6A, CSF1R, DUSP22, RAPGEF4, ARID4A, CYTL1,
SLC6A15, CTBS, PLXNA4, UBXN8, ADAR, CD55, GPANK1, SNAPIN, PFKFB4, GAS6, CASR, IL6, KNCN, MATN1, HIRA, SHROOM4, MYH9, NMB, CSH1, CREB3L4, GLIPR2, JPH2, EIF4ENIF1, SLC2A7, SLC36A4,
NRIP1, CLDN12, SMARCB1, CDC14A, GNL1, SLC39A12, PGRMC2, MYO5A, LHFPL5, GHRL, LHB, TAF5L, SLC16A5, HERC4, HMX1, CFAP91, REN, CSH2, CHD1, P4HB, NKD2, NR2C1, OXTR, MBNL2, EMP3,
PAK6, NFATC1, SMPD1, APC, KHSRP, AP2B1, SLC6A6, ESYT3, MFRP, CTAG2, RESP18, AP2A1, LAMP2, RPL4, GBX2, DPT, OR1D2, MYH8, GATA3, SND1, EDN2, MIR210, EIF5B, ADCY7, GSK3B,
SRF, COL4A1, KLF13, IFT74, UBA52, KLK5, PI3, SFRP2, AFG2A, MYH10, CLINT1, WDR5, APOL1, PPM1B, SV2B, MAP1LC3A, NAT10, DNAH5, EYA1, ASB4, WNT2, CCNG1, CHD4, SENP6, TMSB10,
RBM4, ITGB3, CAST, RAB13, DVL1, ZNRF4, TBX4, DDIAS, ID2, PPP2CA, NIN, DYNLT2, RHOU, ERCC4, KSR2, ABCC4, EDNRA, TRIM38, TAC4, RPP30, GZMK, PTGFR, CD300E, HMGA2, PSMC3IP,
PCBP3, IRX5, WIPF3, GIT2, TGIF2LY, ANXA7, HBG2, MLLT6, CSAG3, CSAG2, SLC43A1, VEGFC, PDIA3, OXR1, MAGED1, HLA-DQA1, TACR3, RANGAP1, CERS3, EIF2S3, ARFRP1, NEUROG2, NR0B1, JARID2, UIMC1,
RFWD3, CFAP300, CLEC10A, ADCY4, RBMY1B, PBX2, SOX4, TFPI, KRT9, CACNA1G, TAGAP, FMO1, TDO2, LRBA, TCL1A, RIOX2, PIGA, ANXA2, PER2, EMP1, ST8SIA1, ARAF, WNT8A, PTF1A, UBR7,
PF4, ODAD2, PTPN9, MOSPD3, MIOX, VCY, VCY1B, DCHS2, HEY1, EDA, SEMG1, HPSE, RNPEP, FANCL, PDGFC, MDM2, PDGFB, TAPBP, CENPV, ADA, KCNK6, LAMB1, TP53INP1, WIPF2, ANG,
SCMH1, HCRTR1, PYGO2, MEOX1, HOXD13, DPH3, ITGA8, PRSS3, ALX4, PTGES2, LATS2, CDH16, USP42, HUS1B, MAP7, HBD, UNK, NME8, CUL5, HSD11B2, UCHL1, PROX2, VSTM2A, TRIQK, SHC2,
CDKN2A, GDF5, CAPZA3, KIF1A, GSC, DYRK4, IGF2BP1, ISLR, NAPA, EQTN, PRPF19, NAA11, TCEA2, SKP1, UROS, TTLL1, IVNS1ABP, GLI3, PDE11A, RAB2A, CAPN11, WRNIP1, RPS4Y2, ZXDA, PHF5A,
HSPB3, GCOM1, CXCL12, HOXA9, CDK6, KLK15, PAQR6, ZWILCH, XPNPEP3, RSPH6A, DBX2, PSG9, ENTPD5, PNMA2, BRPF1, GHSR, ANKRD37, LIN9, RHOD, RAE1, SPMAP2, CUL3, KIF3B, EFNA3, P3H4,
LMO1, PTPRC, UBE2J1, CTNND2, NUP62, NTN4, ARPP21, VCP, ZDHHC14, PSMA6, PDP2, ZIC1, PALS1, P2RY14, GLIPR1, PPID, RAD9B, GDF7, ATP6V0D1, WDR77, RBMY1J, CDIPT, GAGE1, ZNF35, HPGDS,
FOXO1, PPP1R16A, PARP4, CNOT1, FGL1, SLC19A3, ISG15, IRX1, SMARCE1, WARS1, ADGRG2, NTN3, ACP2, ACP5, GCAT, SMARCD2, SSX3, EHMT1, FOXA3, PLS3, TSG101, RSPH4A, POTEI, POMP, STK38,
ABCG2, TRIP11, GSTZ1, NRAS, SSNA1, CTBP1, ACT, TEK, JUP, SUZ12, JAM2, SULF1, RAB2B, AANAT, DXO, INTS1, LAP3, DDX10, S100A2, PGM1, CAGE1, SARNP, WNT10A, PARP9, SPC24,
CD4, GPD2, NDRG1, LTBP3, KMO, TEX13B, ORM1, DSC3, CHML, MFGE8, SRRM2, AP1M1, BLM, SSX5, DZIP1, NTHL1, ARTN, SOX8, LTBP2, TROAP, CENPA, KDM4D, VANGL2, GLUL, LGALS1,
KALRN, MAPK8, SNAP91, HSD17B1P1, MIR96, IPO4, ZEB1, CTBP2, CD74, SSTR1, CCNT2, DOCK1, TSNAXIP1, ATP5MK, PMCH, ZNF77, RNF2, CAMK4, CHMP2A, HPRT1, CCNB1IP1, FOXM1, SRRD, RPGRIP1L, FLACC1,
XPNPEP2, MAS1, UBR1, OSBP, COX4I2, TRIB3, FMOD, THAP4, EFNA2, PDHB, CHGA, TYR, IL6ST, HSPB6, SUFU, PITX1, COX7A2, XDH, MED25, RAD51AP1, YWHAE, FHL1, DDAH1, ZKSCAN7, TAF12,
ASXL2, PYROXD1, UAP1, APP, LCMT2, PABPC4, PPM1J, KLF17, OVOL1, KRT1, NUPR1, EVC2, LIMK2, MSI1, VRK2, TDG, RPS23, TGFBR2, MIF, GDPD5, RAC1, CHDH, DCAF12L1, LRRC34, RAB11B,
PRAME, LTA, LMBRD1, PIP, HIP1, IREB2, APEX1, OPLAH, VSIG1, STARD10, EIF1AY, LIM2, ARL17B, NBR2, EPHA7, EPHA3, MMP3, RDH14, B4GALNT2, NUP50, PMP22, ALMS1, LIMK1, RAC3, OTX1,
PEX16, ASPG, PIK3CA, PRNP, THAP11, GINS4, KRT20, MAGI2, NOSTRIN, OR10A4, DCPS, TRPM5, GNA13, TESC, POLB, C2CD4D, WHR1, CDKN1A, HBG1, GH2, KAT6B, ABCB6, DES, DYDC1, POLK,
TEX13A, NUP155, F8A1, F8A2, BYSL, SAMD11, CD300LF, MAP2K4, NME1, SPSB4, RLN2, LIG4, PCDH8, SYNE3, SLC25A6, NF1, PRKACA, RTEL1, SEPTIN7, PSMB2, TALDO1, LPAR5, LGR4, CNST, CDKN2C,
ADH1A, ZNF165, SGMS2, ROBO1, MAST2, ODC1, ATRIP, XRCC4, CPLX2, RBPJ, VAC14, KDM6A, TRPM4, PKDREJ, KLF9, DKK3, HGF, MIRLET7E, CBLIF, POU2AF1, LATS1, BICC1, EIF3A, DNAI1, CCNI,
MAGEA10, CD99, IZUMO2, GOT2, DCSTAMP, CDK14, KRT10, AK1, HOXB1, MBOAT2, GNA12, NPC2, PEX3, IZUMO3, SSTR2, TG, ERCC1, GPRC6A, GOLGA2, GNAT3, ZDHHC17, DCTN4, ADAMTS16, SLC30A6, IZUMO4,
CCDC6, THOC1, TRIM9, EIF4A1, HSPB2, ZNF354A, ZBTB48, HMGN2, SCAMP4, PDXK, ALLC, MARVELD2, FGD3, NAXE, SLC25A16, MCHR1, CLPTM1L, EFNA1, EXOSC10, OVCH2, NIPA2, ALAS2, BMP5, NPB, GRB14,
NLRP4, PPARGC1B, H2AC13, H2AC15, PHLDA2, CASZ1, TDP1, FAM110C, BABAM2, TMEM95, SLC4A5, GNAS, SCLY, IER2, OR6C2, SMAD1, FXYD6, ID1, LTF, OSTF1, NPAT, LORICRIN, NRARP, INA, SNRPB2,
FTMT, RNF6, ESX1, MNT, KLHDC8B, MIRLET7D, MYCBP2, NSUN2, STAM, LMTK2, IFT20, SNRPA, PIAS3, CNNM1, SLC6A12, PRKAB1, ENPP1, RGPD3, PRLH, CLTA, WNT2B, CDCA5, RNMT, DHRS2, KLHL12,
TRIP12, TRIM49, IDH3G, PLB1, AKT3, TEKT2, RBBP7, ID3, DHRS9, LIFR, RPS15, RANBP2, AASDHPPT, ARL3, THRA, ASIC5, DNASE1, CNNM3, TNFRSF8, MAFG, PTTG3P, GDF2, RBM23, ZFAND3, TERF1,
KCNN4, ARHGEF1, SFRP5, TUBB, PDGFD, FHL5, PPP2CB, UCK1, DLAT, TRAF6, PLAAT3, YWHAZ, DPY30, SDC4, SLC10A7, HLA-DRB1, SMUG1, TYK2, ZFP91, UCKL1, SLC16A6, MS4A1, EWSR1, HNRNPA3, TLE6,
HSPH1, CIZ1, H2AC16, SLC22A10, CYP11B2, SYNJ2, FEM1B, CDK9, DUSP6, NME4, LNX1, RNASEH1, CSF2, PHAX, IDH3A, FAM8A1, EIF4A3, UXT, SRMS, TUSC3, TMPRSS4, KCNIP4, AXL, PNPT1, SKA3,
ASRGL1, SAA2, AGMO, REV3L, CFAP410, RAI1, MYL12A, HEMGN, MAN2A1, CAPRIN2, MPZ, SRP19, SNHG29, EPB41, CSN2, BTG4, RAB5A, PPP2R2D, PMS1, RNF19A, ACTA1, SPAG7, PKLR, NEXN, IDH3B,
ZNF143, B2M, MEF2A, TOB2, CAPZB, CA12, SLC9A4, TTC34, SEMA6B, HTT, SYT1, VIM, ASH2L, KNG1, CADM4, LALBA, IMMP2L, ZDHHC13, CECR2, UCK2, GLRX3, CNBP, CYP26C1, ADCY8, B3GAT1,
MAPKAPK2, POLR2I, MAN1A1, PORCN, PROK1, AK6, PHC1, SLC6A8, NOP58, TLN2, HIP1R, MUS81, STX3, FADS1, HSD17B3, NCAPD3, CEP41, MKI67, ERBB3, ZNF135, ALAS1, TBX1, DDIT4, KDM1A, MAEA,
CGRRF1, ADCY9, ICMT, OR3A1, ASMT, TTL, IGFBP4, PDE3B, TACC2, FIGN, SLC11A1, TIMP3, VPS41, ADCY1, GPR6, PIP5K1A, HSD17B4, ATP6V1C2, RBBP5, CAPN6, CYBB, DYNLT1, RGS9, SLC16A2, FCGR2A,
RAB43, CYP3A4, ADAM17, ARHGDIA, GNG13, STAT1, PRMT1, CLDN5, GADD45G, SUCO, CAV1, MAPK6, ERP29, DOLK, PRMT2, NLRP10, SKAP2, FAM50B, IQCH, RDH13, MAP2K1, PLAAT5, RAI14, UBE2J2, DRD1,
TRPM7, HSPB1, NPFFR2, NMU, LGR6, CYP11B1, ACOX2, ABHD4, APRT, ELMO1, CASP10, COL14A1, USP9X, CCDC83, PIM2, TMOD4, CLMP, GJB6, EEF2K, FANCI, JAK3, SPINT1, ALG10B, GSC2, KRT17,
PIP4K2A, RNASE2, PGAM1, NOP56, PURA, NBR1, SVIP, MAP3K11, CCN2, TMEM190, OTC, EEF2, MIR15B, PTGES3, CLPX, PPP1R12A, CAND1, COPS3, CNOT6, RBM11, CTSC, SYNC, PROCA1, MLPH, CAPN5,
MME, PDHX, SORBS1, PMS2, MAGEA6, MARK4, SLC25A37, RGS2, CIB1, BTBD1, EDC3, RGS1, VAMP4, WASHC1, FKBP8, ZNF415, ETV4, TELO2, XIAP, RDH10, LDHAL6A, KLHL21, TBCA, NPBWR2, AVPR2,
SPRR1B, GPX3, PSG2, MGAT5, AFF2, HSD17B10, TGIF1, FDFT1, TPM3, SAV1, NEK10, SAG, EIF4E2, KRT6A, STX2, MC1R, IKZF3, MLN, SRA1, HTN3, FZD4, ABCA2, AMD1, IL2, DGKD,
ARID2, CUL1, CTAGE1, ACTL8, AMPH, SNAI1, TPX2, ISCU, OSR1, BTG3, TIMP4, MAGEB1, RNF25, ACYP1, FBLN1, NME3, IDH2, PLCB3, RASSF1, SLC4A9, EP400, BNIP2, KAT5, ANAPC2, DIAPH3,
KCNH6, PIP5K1C, PBX1, LDHAL6B, HTRA1, NR4A1, TPM1, TEP1, CD68, KCNN3, CTNNA2, MED18, MPIG6B, NCLN, MYCLP1, ATP8B1, FOXA1, ZYX, ACYP2, TEAD4, EDNRB, GSX2, PPIG, GALK1, APOE,
EIF2AK3, SMARCA1, THBS2, NFKB1, BTBD2, CEL, ARF6, KIF5C, IRS1, ATF2, TOB1, RASGRF1, BMI1, NFIB, UBE2D3, ACTL7B, EGR3, HELQ, MBTPS1, IFNA1, CLIP1, ARHGAP4, ING2, ALCAM, TCOF1,
EIF4EBP1, GADD45A, CCDC27, POLR2F, PYCARD, IRS2, TSGA10, CTRC, NOCT, CA13, PDE7B, GRM2, PREP, CLDN4, GP1BA, HBB, PRSS12, FANCC, PER1, HEXA, LCK, NALF2, GNB5, MARCKS, TACC1,
PLIN2, XRCC6, GGA3, ARNT, ANXA8, KATNAL2, PCBP2, ACE2, MLANA, CTNND1, TRIM21, MGAT1, SEC63, PMAIP1, CLK2, MMP7, CMKLR1, XYLT2, FNDC5, EPHB3, ADCYAP1R1, PDP1, EPHA2, OPRK1, RGN,
THRB, GSG1L, TRDN, PGAM2, EPCAM, PHC2, PRKAR1A, IDH1, ATP5MG
